# retinitis pigmentosa 45

Organism: Danio rerio
Source: Alliance of Genome Resources disease annotations
Evidence codes: IEA electronic annotation

A retinitis pigmentosa that has material basis in mutation in the CNGB1 gene on chromosome 16q13.

Associated genes (1):
- cngb1a (cyclic nucleotide gated channel subunit beta 1a): implicated via orthology, IEA based on CNGB1 (Hsa)

Identifier: DOID:0110402
Synonyms: CNGB1-RELATED CONDITION; CNGB1-RELATED DISORDERS; CNGB1-RELATED RETINOPATHY; RP45
Parent terms: is a autosomal recessive disease; is a retinitis pigmentosa
